aralkylamine N-acetyltransferase activity
Saccharomyces cerevisiae S288C, Gene Ontology annotations

Catalysis of the reaction: a 2-arylethylamine + acetyl-CoA = an N-acetyl-2-arylethylamine + CoA + H+.

Identifier: GO:0004059
Parent terms: is a N-acetyltransferase activity
Aspect: molecular function
Evidence codes: IBA biological aspect of ancestor; IDA direct assay; IEA electronic annotation

Genes annotated directly (4):
- GNA1 (glucosamine 6-phosphate N-acetyltransferase): enables, IDA PMID:40551389
- HPA2 (histone acetyltransferase): enables, IDA PMID:40551389
- IAT4 (Iat4p): enables, IDA (part of melatonin biosynthetic process) PMID:40344241; IEA
- PAA1 (polyamine acetyltransferase): enables, IDA PMID:11559708; IBA
